Organism: Sus scrofa
Source: Gene Ontology annotations
Aspect: biological process
Evidence codes: IBA biological aspect of ancestor; IEA electronic annotation

Genes annotated directly (2):
- PRODH2 (proline dehydrogenase 2): involved in, IEA; IBA
- TEX14: involved in, IEA; IBA

GO term: intercellular bridge organization
A process that is carried out at the cellular level which results in the assembly, arrangement of constituent parts, or disassembly of the intracellular bridge. An intracellular bridge is a direct link between the cytoplasms of sister cells that allows cells to communicate with one another.
Identifier: GO:0043063
Synonyms: intercellular bridge organisation
Parent terms: is a extracellular structure organization
